Gene set: non-motile cilium assembly (GO:1905515)
Species: Caenorhabditis elegans
Database: WormEnrichr library GO Biological Process 2018
Set type: genes annotated to a Gene Ontology biological process

Genes (36):
arl-13, bbs-1, bbs-2, bbs-8, ccep-290, che-12, che-13, che-3, daf-10, dyf-11, dyf-19, dyf-2, dyf-5, dyf-6, fkh-2, ifta-1, jbts-14, mks-1, mks-2, mks-3, mks-5, mks-6, mksr-1, mksr-2, nphp-1,
nphp-4, osm-1, osm-12, osm-3, osm-5, osm-6, tmem-107, tmem-17, tmem-218, tmem-231, xbx-1
